# ribosome (GO:0005840)

Organism: Mus musculus
Source: miEAA, GO Annotations indirect mature

microRNAs (54):
mmu-let-7b-5p, mmu-miR-1192, mmu-miR-1195, mmu-miR-1199-5p, mmu-miR-136-5p, mmu-miR-17-5p, mmu-miR-1955-3p, mmu-miR-1a-3p, mmu-miR-1b-5p, mmu-miR-210-3p, mmu-miR-21a-3p, mmu-miR-24-3p, mmu-miR-3065-5p, mmu-miR-3082-5p, mmu-miR-3087-3p, mmu-miR-3089-5p, mmu-miR-31-5p, mmu-miR-3113-5p, mmu-miR-324-3p, mmu-miR-329-3p, mmu-miR-340-5p, mmu-miR-3470b, mmu-miR-362-3p, mmu-miR-375-3p, mmu-miR-466b-3p,
mmu-miR-466c-3p, mmu-miR-466d-5p, mmu-miR-466f, mmu-miR-466f-3p, mmu-miR-466h-5p, mmu-miR-466i-3p, mmu-miR-466i-5p, mmu-miR-466j, mmu-miR-466k, mmu-miR-466l-5p, mmu-miR-466m-3p, mmu-miR-466m-5p, mmu-miR-466n-5p, mmu-miR-466o-3p, mmu-miR-466p-3p, mmu-miR-467f, mmu-miR-484, mmu-miR-495-3p, mmu-miR-5123, mmu-miR-5135, mmu-miR-669f-3p, mmu-miR-669m-5p, mmu-miR-694, mmu-miR-759, mmu-miR-7a-1-3p,
mmu-miR-7a-2-3p, mmu-miR-876-5p, mmu-miR-881-3p, mmu-miR-9-5p
